Organism: Homo sapiens
Source: Harmonizome dataset HMDB Metabolites of Enzymes
Set type: metabolite
Association: protein-metabolite associations by manual literature curation
Measurement: association by literature curation

Genes (34):
PNLIPRP2, LIPG, PLB1, MOGAT2, PNPLA4, CD36, DGAT1, APOA5, LIPF, LIPA, CPT1B, MTTP, APOB, CPT2, MOGAT3, MGLL, CES1, APOE, CEL, APOA1, DGAT2, P4HB, LIPE, CPT1A, APOC3,
LPL, MOGAT1, CETP, PNPLA3, PNLIP, PNLIPRP1, LIPC, APOA4, SLC27A1

Gene set: TG(18:4(6Z,9Z,12Z,15Z)/24:1(15Z)/o-18:0)
Link: http://www.hmdb.ca/metabolites/HMDB55446
